Organism: Homo sapiens
Source: Enrichr library CellMarker Augmented 2021
Set type: marker genes of a cell type
Resource: http://biocc.hrbmu.edu.cn/CellMarker/

Genes (164):
NRP1, ZFP36L1, SORCS2, AQP4, FGFR3, ACSL6, GRAMD2B, FXYD7, BBOX1, PON2, RASSF4, CRYAB, RFX4, IL33, LRRC8A, MT1X, CHRDL1, IGFBP7, PAPLN, ID1, HEY1, TSPAN12, AGT, ZFP36, TSC22D4,
KIF21A, FOSB, GLUL, SORL1, ITGA7, CYBRD1, TOB2, EEPD1, LRIG1, CA12, SSTR2, CD80, EGLN3, ATP13A4, PFKFB3, TRIL, LYPD1, ZFP36L2, TRIM66, NWD1, CHST9, PRLHR, PLTP, GRIA1, HIF3A,
APOE, JUN, IER2, GFAP, MT2A, SLC1A2, SCG2, ITGB4, SLC30A10, KCNIP2, C16orf89, SLC39A11, RHOB, RASL10A, PER1, PEA15, SRPX, SEMA6A, LHFPL6, KCNH7, SF3A1, S100B, DKK3, DAND5, RGMA,
PRRT2, SLC4A4, SCG3, TMEM151B, ALDOC, F3, ST6GAL2, SPARCL1, L1CAM, TNS1, NDRG2, MMD2, GABRB1, NTRK2, ALDH1L1, CBS, LPL, TBC1D10A, PSAP, TMT1A, ID4, ATF3, FTH1, JUNB, HSPB8,
DOK5, CASTOR1, FOS, BMPR1B, SERPINA3, GLI3, HLA-E, SOX9, CST3, CPNE5, LCAT, P2RY1, EZR, NFIA, SPOCK1, HEPACAM, HGF, CPVL, ABCA1, LIX1, ADCYAP1R1, EPAS1, CTH, EDNRB, SPON1,
SLC14A1, PAQR6, ARHGEF26, TIMP3, MLC1, PPP1R3C, SLC1A3, HIF1A, TPCN1, NFKBIA, HNMT, DGKG, MAFB, ANLN, CASQ1, RND3, DNASE2, CPE, CDC42EP4, ZFAND5, HEPN1, TACR1, CD86, CLU, NANOG,
GPR75, C5AR1, GLIS3, ATP1B2, DTNA, NHSL1, BTG2, GADD45B, EFEMP1, JUND, MTHFD2, CD40, IL11RA, RNF43

Gene list: Astrocyte:Brain
